# perinatal necrotizing enterocolitis

Organism: Xenopus tropicalis
Source: Alliance of Genome Resources disease annotations
Evidence codes: IEA electronic annotation

ENTEROCOLITIS with extensive ulceration (ULCER) and NECROSIS. It is observed primarily in LOW BIRTH WEIGHT INFANT.

Associated genes (41):
- il18 (interleukin 18 gene 1): marker via orthology, IEA based on Il18 (Rno)
- cd40lg (CD40 ligand (TNF superfamily, member 5, hyper-IgM syndrome)): marker via orthology, IEA based on Cd40lg (Rno)
- LOC100496716 (interleukin-18): marker via orthology, IEA based on Il18 (Rno)
- LOC116412419 (uncharacterized transmembrane protein DDB_G0289901-like): marker via orthology, IEA based on PLAUR (Hsa)
- LOC100485405 (mucin-2): marker via orthology, IEA based on Muc2 (Rno)
- LOC105946938 (interleukin-1 beta-like): implicated via orthology, IEA based on Il1b (Rno)
- LOC100492329 (mucin-2): marker via orthology, IEA based on Muc2 (Rno)
- hbegf (heparin-binding EGF-like growth factor): implicated via orthology, IEA based on HBEGF (Hsa)
- il10rb (interleukin 10 receptor subunit beta): marker via orthology, IEA based on Il10rb (Rno)
- ikbkg (inhibitor of nuclear factor kappa B kinase subunit gamma): implicated via orthology, IEA based on Ikbkg (Rno)
- LOC100485197 (mucin-2): marker via orthology, IEA based on Muc2 (Rno)
- LOC101731336 (urokinase plasminogen activator surface receptor-like): marker via orthology, IEA based on PLAUR (Hsa)
- XB5889249 (provisional ortholog of toll like receptor 1): marker via orthology, IEA based on Tlr6 (Rno)
- LOC100490280 (mucin-2): marker via orthology, IEA based on Muc2 (Rno)
- tlr1 (toll-like receptor 1): marker via orthology, IEA based on Tlr6 (Rno)
- tlr6 (toll like receptor 6): marker via orthology, IEA based on Tlr1 (Rno), Tlr6 (Rno)
- cd40 (CD40 molecule, TNF receptor superfamily member 5): marker via orthology, IEA based on Cd40 (Rno)
- egf (epidermal growth factor): implicated via orthology, IEA based on Egf (Rno)
- LOC100494747 (mucin-2): marker via orthology, IEA based on Muc2 (Rno)
- LOC101731406 (urokinase plasminogen activator surface receptor-like): marker via orthology, IEA based on PLAUR (Hsa)
- il6 (interleukin 6): marker via orthology, IEA based on Il6 (Rno)
- LOC100485927 (toll-like receptor 2 type-2): marker via orthology, IEA based on Tlr2 (Rno)
- il1b (interleukin 1 beta): implicated via orthology, IEA based on Il1b (Rno)
- tlr9 (toll like receptor 9): marker via orthology, IEA based on Tlr9 (Rno)
- LOC100494113 (mucin-2): marker via orthology, IEA based on Muc2 (Rno)
- muc2 (mucin 2, oligomeric mucus/gel-forming): marker via orthology, IEA based on Muc2 (Rno)
- tnf (tumor necrosis factor): marker via orthology, IEA based on TNF (Hsa), Tnf (Rno) | implicated via orthology, IEA based on Tnf (Rno)
- tlr3 (toll like receptor 3): marker via orthology, IEA based on Tlr3 (Rno)
- parp1 (poly(ADP-ribose) polymerase 1): marker via orthology, IEA based on PARP1 (Hsa); IEA based on Parp1 (Rno)
- tlr2 (toll like receptor 2): marker via orthology, IEA based on Tlr2 (Rno)
- bnip3 (BCL2/adenovirus E1B 19kDa interacting protein 3): marker via orthology, IEA based on BNIP3 (Hsa)
- LOC100497756 (mucin-2): marker via orthology, IEA based on Muc2 (Rno)
- tlr7 (toll like receptor 7): marker via orthology, IEA based on Tlr7 (Rno)
- ptafr (platelet activating factor receptor): implicated via orthology, IEA based on Ptafr (Rno)
- becn1 (beclin 1, autophagy related): marker via orthology, IEA based on BECN1 (Hsa)
- LOC100498223 (mucin-2): marker via orthology, IEA based on Muc2 (Rno)
- il10 (interleukin 10): implicated via orthology, IEA based on Il10 (Rno)
- cd14 (CD14 molecule): marker via orthology, IEA based on CD14 (Hsa) | implicated via orthology, IEA based on Cd14 (Rno)
- LOC100485356 (mucin-2): marker via orthology, IEA based on Muc2 (Rno)
- tjp1 (tight junction protein 1): marker via orthology, IEA based on Tjp1 (Rno)
- LOC100498375 (mucin-2): marker via orthology, IEA based on Muc2 (Rno)

Identifier: DOID:8677
Synonyms: NEC; necrotizing enterocolitis; necrotizing enterocolitis in fetus or newborn; perinatal necrotising enterocolitis; pseudomembranous enterocolitis in newborn
Parent terms: is a Enterocolitis
